# fatty acid alpha-oxidation

Organism: Danio rerio
Source: Gene Ontology annotations
Aspect: biological process
Evidence codes: IEA electronic annotation; ISS sequence or structural similarity

A metabolic pathway by which 3-methyl branched fatty acids are degraded. These compounds are not degraded by the normal peroxisomal beta-oxidation pathway, because the 3-methyl blocks the dehydrogenation of the hydroxyl group by hydroxyacyl-CoA dehydrogenase. The 3-methyl branched fatty acid is converted in several steps to pristenic acid, which can then feed into the beta-oxidative pathway.

Genes annotated directly (2):
- hacl2 (2-hydroxyacyl-CoA lyase 2): involved in, ISS
- phyh (phytanoyl-CoA 2-hydroxylase): involved in, IEA

Identifier: GO:0001561
Parent terms: is a fatty acid catabolic process; is a fatty acid oxidation
